Disease: complex cortical dysplasia with other brain malformations 1
Species: Rattus norvegicus
Database: Rat Genome Database disease ontology annotations
Description: A complex cortical dysplasia with other brain malformations that has material basis in autosomal dominant inheritance of heterozygous mutation in the tubulin beta 3 class III (TUBB3) gene on chromosome 16q24.3.
Identifier: DOID:0090137
Synonyms: CDCBM1; cortical dysgenesis with pontocerebellar hypoplasia due to TUBB3 mutation
Parent terms: is a autosomal dominant disease; is a complex cortical dysplasia with other brain malformations
Evidence codes: ISO sequence orthology

Genes annotated directly (3):
- Tubb2b (tubulin, beta 2B class IIb): ISO from ClinVar PMID:25741868
- Tubb3 (tubulin, beta 3 class III): ISO from OMIM; ISO from ClinVar PMID:18414213
- Apc2 (APC regulator of WNT signaling pathway 2): ISO from ClinVar PMID:25741868
